Organism: Bos taurus
Source: Gene Ontology annotations
Aspect: cellular component
Evidence codes: IBA biological aspect of ancestor; IEA electronic annotation; ISS sequence or structural similarity

Genes annotated directly (2):
- CTDNEP1: part of, ISS; IEA
- CNEP1R1: part of, IEA; ISS; IBA

GO term: Nem1-Spo7 phosphatase complex
A protein serine/threonine phosphatase complex that is involved in nuclear envelope organization, and contains proteins known in budding yeast as Nem1p and Spo7p.
Identifier: GO:0071595
Parent terms: is a protein serine/threonine phosphatase complex; is a membrane protein complex; part of nuclear outer membrane-endoplasmic reticulum membrane network
